Set: translational initiation
Species: Danio rerio
Database: FishEnrichr library Phenotype GeneRIF Predicted zscore
Set type: genes predicted for the term from their co-expression with genes already linked to it

Genes (106):
ahctf1 ajuba akap12b akt2 arf1 arf5 aspm aurka aurkb bmb bmp15 brca2 buc caprin2 cdc25b cdc6 cdh1 cdk2 cdt1 cemip2 cep72 cnot8 cnp ctcf ctnna1
ctnnb2 cyp11a1.1 ddx39ab drc4 dtl dvl2 ehd1b elavl1a elavl2 ephb4b erbb2 ezh2 fbl fgfr1a fzd7b gdf3 gpc4 gspt1l hcfc1a hdac1 heatr1 hells hmmr irag2 jmjd6
kif11 lbx2 med24 metap2b mid1ip1l mkks mtrex nanog ncapd2 ncaph nos2b nucleolin nus1 nusap1 pak4 pard6gb piwil1 plk1 plxnb2a.1 pou5f3 prim1 prmt6 pwp2h rac1a racgap1
rad21a rarab rbmx rbpja ror2 rrm2 ruvbl1 ruvbl2 ryk sae1 sall4 sass6 selenoh slc2a10 smad2 smad5 smarca4a smyd5 snai1a snu13b sox11b ssrp1a tbp tdgf1 tnpo2a
top2a ttk uhrf1 unga vangl2 wnt8a
